ADP transport
Gallus gallus, Gene Ontology annotations

The directed movement of ADP, adenosine diphosphate, into, out of or within a cell, or between cells, by means of some agent such as a transporter or pore.

Identifier: GO:0015866
Parent terms: is a purine ribonucleotide transport; is a adenine nucleotide transport
Child terms with annotated genes: mitochondrial ADP transmembrane transport (4)
Aspect: biological process
Evidence codes: IBA biological aspect of ancestor; IEA electronic annotation

Genes annotated directly (1):
- SLC25A25 (solute carrier family 25 member 25): involved in, IBA

Genes annotated directly: involved in, IEA (4):
SLC17A9, SLC25A17, SLC25A42, SLC35B1

Further genes annotated to more specific terms (4):
- A0A8V0YYX9
- SLC25A4 (solute carrier family 25 member 4)
- SLC25A5 (solute carrier family 25 member 5)
- SLC25A6 (solute carrier family 25 member 6)
